# UCAGCUC

Organism: Gallus gallus
Source: miEAA, miRBase Seed family mature

microRNAs (1):
gga-miR-7481-3p
